Organism: Homo sapiens
Source: Harmonizome dataset HMDB Metabolites of Enzymes
Set type: metabolite
Association: protein-metabolite associations by manual literature curation
Measurement: association by literature curation

Genes (26):
- APOC2 (apolipoprotein C2)
- CEL (carboxyl ester lipase)
- CES1 (carboxylesterase 1)
- DGAT1 (diacylglycerol O-acyltransferase 1)
- DGAT2 (diacylglycerol O-acyltransferase 2)
- GPAT3 (glycerol-3-phosphate acyltransferase 3)
- LIPC (lipase C, hepatic type)
- LIPE (lipase E, hormone sensitive type)
- LIPF (lipase F, gastric type)
- LIPG (lipase G, endothelial type)
- LPL (lipoprotein lipase)
- MGLL (monoglyceride lipase)
- MOGAT1 (monoacylglycerol O-acyltransferase 1)
- MOGAT2 (monoacylglycerol O-acyltransferase 2)
- MOGAT3 (monoacylglycerol O-acyltransferase 3)
- MTTP (microsomal triglyceride transfer protein)
- P4HB (prolyl 4-hydroxylase subunit beta)
- PLB1 (phospholipase B1)
- PLIN4 (perilipin 4)
- PNLIP (pancreatic lipase)
- PNLIPRP1 (pancreatic lipase related protein 1)
- PNLIPRP2 (pancreatic lipase related protein 2 (gene/pseudogene))
- PNLIPRP3 (pancreatic lipase related protein 3)
- PNPLA2 (patatin like domain 2, triacylglycerol lipase)
- PNPLA3 (patatin like domain 3, 1-acylglycerol-3-phosphate O-acyltransferase)
- PNPLA4 (patatin like domain 4, phospholipase and triacylglycerol lipase)

Gene set: TG(22:6(4Z,7Z,10Z,13Z,16Z,19Z)/22:5(7Z,10Z,13Z,16Z,19Z)/22:6(4Z,7Z,10Z,13Z,16Z,19Z))[iso3]
Link: http://www.hmdb.ca/metabolites/HMDB10561
